Organism: Homo sapiens
Source: Enrichr library Rare Diseases AutoRIF ARCHS4 Predictions
Set type: genes associated with a disease
Resource: https://amp.pharm.mssm.edu/geneshot/

Genes (200):
ABCC1, ACIN1, ACLY, ACTN4, ADAR, ADIPOR2, AFF4, AKT1, AKT1S1, ANAPC2, ANKRD52, ANO6, APH1A, ARFGEF2, ARHGAP35, ARHGEF11, ATP13A3, ATP2A2, ATXN1L, ATXN2L, ATXN7L3, B4GALT5, BAG6, BLTP2, CANT1,
CANX, CARM1, CCDC47, CCDC71, CDC42BPB, CENPB, CERS2, CHMP4B, CLPTM1, CLTC, CLUH, CMTR1, CNOT1, COPG1, CORO1B, CPD, CPSF7, CTNNA1, DAG1, DCAF15, DDB1, DHX37, DIDO1, DLST, DNM2,
ECPAS, EEF2, EHBP1L1, EIF3B, EIF4G1, ERF, ERGIC1, ESRRA, ETF1, FAM120A, FBXL19, FLII, FLNB, FUBP3, FURIN, GAA, GANAB, GATAD2A, GBF1, GCN1, GNB2, GPR107, GRINA, GTF3C1, HCFC1,
HDGF, HDLBP, HMGXB3, HNRNPL, HNRNPUL1, HNRNPUL2-BSCL2, HTT, HUWE1, HYOU1, IGF2R, ILRUN, INCENP, INPPL1, INTS1, IPO8, IRAK1, ISY1-RAB43, KDM2A, KDM3B, KDM5C, KHNYN, KHSRP, KLF16, LAMP1, LARP1,
LMNB1, LMNB2, LRRC59, MAPKAP1, MAPKAPK2, MARK2, MCM3AP, MED13, MGAT4B, MLEC, MOGS, MTOR, NACC1, NCAPD3, NCOR2, NELFB, NFE2L1, NOP9, NPLOC4, NUMA1, NUP153, OSBP, P4HB, PACSIN2, PANK3,
PBX2, PCNX3, PHRF1, PICALM, PIP5K1A, PLCB3, PLXNB2, POM121, PRPF19, PRPF8, PRRC2A, PSMD3, PTBP1, PTPA, PTPN11, RAB1B, RAB35, RAD23B, RALGAPB, RCOR1, RNF169, RPS6KA4, RXRA, SCAF1, SEC16A,
SEC61A1, SENP3, SEPTIN9, SLC39A7, SLC4A2, SLC7A2, SMARCD2, SMCR8, SMG5, SP1, SRCAP, SRRM2, STRN4, SUPT6H, SURF4, SZRD1, TAF5L, TAOK2, TASOR2, TATDN2, TBC1D9B, TCF20, TGOLN2, TKT, TM9SF3,
TMEM127, TMEM63B, TRAF7, TRAPPC10, TRIM25, TRIM28, TRIP12, TRRAP, U2AF2, UBE2Z, UBE3C, UBQLN1, UBR4, UBTF, UPF1, USP19, USP32, VAV2, VPS37C, ZDHHC5, ZDHHC7, ZFP91, ZNF592, ZNF664, ZNF710

Gene set: Prolactinoma familial
